# Arx

Organism: Mus musculus (genes given as human orthologs)
Source: Harmonizome dataset JASPAR Predicted Mouse Transcription Factor Targets 2025
Set type: transcription factor
Association: target gene-transcription factor associations predicted using known transcription factor binding site motifs
Measurement: association by computational motif search

Genes (1630):
VN1R5, SPIN2B, SYCP3, ZNF34, PRAMEF7, OR8K3, PRL, OR4C15, OR5P2, DEFA6, OR5B3, OR4A16, CWC22, IFNA7, OR8G5, SSX4B, ALYREF, EIF1AY, OR2AG2, CLDN34, TAS2R14, OR8H3, OR5AC2, MSANTD5, SPOP,
OR5H15, SLC22A9, MRGPRX1, KRTAP4-3, HSD3B1, RBMY1D, FBXW12, OR5T2, OR7G2, OR14C36, OR2AK2, SULT2A1, OR2T5, KRTAP4-5, PRSS2, GZMB, KRTAP10-11, KLRC1, CSTA, OR7A17, OR4C11, POTEA, TRIM5, PCDHB5, OR4B1,
SLCO1A2, CYP3A5, OR8D2, LPA, OR52R1, HAVCR1, OR5T3, OR5M9, OR4C16, OR14A2, MS4A6A, NLRP4, OR7G1, OR4C12, OR51F1, SIRPB1, OR5AN1, SRP54, TAS2R13, OR10AG1, OR2AP1, SERPINB3, OR5AL1, OR5M11, OR4K15,
ZNF429, OR5D3, NCKAP1L, OR6C70, APOBEC2, OR6C1, TEX13D, OR2AJ1, OR11G2, PCDHA4, OR7E24, LRIG3, OR5D18, OR7D4, CES2, OR4X2, OR5K4, KLRB1, OR4D10, ADAM20, OR2H1, SERPINA3, OR5W2, TSHB, DMTF1,
OR4F29, CD200R1, OR10W1, ANXA10, AKR1B10, OR9K2, OR5K3, CLEC2D, TAS2R10, SERPINB9, RNASE3, LCN8, KLK1, VN1R4, OR4C46, RHOG, SPATA31F1, CRISP3, OR4C45, OR52N2, GTPBP1, SLC4A10, OR5M1, CYB5A, OR10G9,
LY6S, COPS3, C5, RMDN2, RCBTB2, TNK2, UGT1A7, AP4S1, NBDY, OR5L1, YIPF4, DEFB113, OR11H7, DEFB110, NIPSNAP3A, OR11H4, ZNF233, TAAR8, TAF1B, FOXN3, ZNF775, OR13G1, KRTAP3-3, TPP2, H2BC13,
OR4F17, POLN, HAUS3, H2BC4, MNDA, B3GLCT, GRXCR2, CNGA1, CLEC4C, OR4S2, DSG1, CES1, PCDHB4, NKX3-1, SLC6A2, OTUB2, NOX4, LDLR, CDC25A, OR2V2, KRT222, ZNF536, CSN1S1, JAGN1, TBC1D1,
GBP2, CHIA, BRI3BP, OR1B1, DEFB116, OR8D1, IDI1, OR8U3, SYT16, SLC26A3, H2AL3, COPA, NEU4, SIAH3, OR10D3, OR5B12, MRPL16, OR6C3, ASB12, NUP160, OR52N4, DEFB107A, MAPRE2, NLRP9, CYLC1,
CPVL, PLA2G4C, OR8A1, DNAH7, PLXNA2, FANCI, SPCS3, CYP2A7, ANKRD37, OR10X1, SPAM1, MRPS18A, SLC10A2, TMEM213, H3Y2, SUB1, OR10A3, OR2J2, OR2W1, ACSM3, METTL17, OR4E1, MBL2, GAL3ST3, POLK,
UBE2A, GPR141, GPR22, OR10H2, OR2D3, ITM2C, HIPK4, ASTL, C1QL2, CHGA, L3MBTL4, PRKAB1, CCDC172, PSTPIP2, PXT1, GSTZ1, MFSD12, OR5I1, GREM2, NEDD9, VANGL2, MICA, OR8U1, MBNL1, OR2T6,
DHRS7C, OR2T1, NEUROG2, CYB5R1, ZNF780A, OR2T7, REG1B, ANKRD40, KCTD5, MAGEB5, POLR1E, RGS18, ENAM, OR13C3, OR5F1, ADGRG4, KCNE1, SYSRN, ODAM, HBE1, OR8I2, PLPP3, TMEM260, OLR1, PHOX2B,
SH2D1B, GMPS, CD55, OGN, CCDC107, SYTL5, EFCAB5, DPEP2, RBMXL1, MMP1, OR51E2, OR51C1, SERPINB12, HOXC6, OR12D3, OR9Q1, MED27, OR4P4, PHF11, ZNF724, SEMA3A, OR56A4, TAS2R4, RIOK2, KDM4C,
MPZ, FABP9, ATOH7, OGFRL1, OR52E2, EOMES, TTC23, TNFSF15, TIMM10, OR8B3, OR52E6, ADH7, GPR75-ASB3, GPR75, UGT2A2, SPATA46, PMP22, PALLD, OR9I1, UCHL3, TRPC5OS, CLK4, POLE2, SUCLG1, RPL36AL,
GTF2E2, KLRK1, CSTF2T, SPCS2, UPK1B, ZNF845, BCLAF3, TDO2, COL1A2, TMPRSS11D, ADGRF3, AKR1E2, DRC8, LY6L, ATP5F1A, ACKR4, PIK3C3, MTERF2, TFPI2, VWA8, GOSR1, OAS1, SLC22A8, MAGEA10, OR5M8,
OR1N1, PRMT2, PCDHB3, OR56A3, RDH16, CRISP2, SMARCAD1, OR4L1, ZNF317, APOL3, MAGEB18, LAMA2, OCIAD2, OR5V1, NPR2, GBP6, ZDHHC1, SLC35G1, GTF2H2C, DCLK2, SEPTIN11, CSMD3, MAB21L1, TMEM225, OR10G3,
ANKLE1, KSR2, ABCB5, ZKSCAN1, PSMC1, LCE5A, POLR3B, IL21, AVEN, CCNT1, SPMIP11, LRRC10, EPGN, RPTN, CD163, PZP, CCL21, STAP1, H4C15, ACADL, PCDHGA7, KAT2B, COPB1, CLXN, GPATCH2,
SPATA17, PCDHGB5, DHX29, MTREX, CATSPERE, LIPI, TESK2, LIPT2, ARAP2, TCL1B, CDKAL1, TENM4, CTNNB1, E2F2, MBD1, FMO4, SENP2, IL18RAP, OR10H3, ATP7B, EML6, SPINK8, PMEL, LAMTOR4, RGS6,
PKIG, CD36, KTN1, RNASEH2B, MMP12, CEP128, NEU3, SOAT1, BTLA, KRT28, SLC28A1, RFXANK, KRTAP13-2, KCNS1, OR6C65, MBD3L5, SPATA13, C1S, CMC4, LMBRD2, ATP11C, OR5D14, RBM24, PTGS1, HUWE1,
SP8, GRAMD2B, CALM1, ROS1, KRT33A, OR2A12, GNG5B, SERPINB7, VPS13B, DAAM1, SIGLECL1, TCF20, SLCO6A1, TGM7, HBS1L, LIPM, ZSCAN5B, GPR18, MED30, ANP32A, DRGX, SLC39A12, TRIQK, ZFHX4, PCDHGA5,
METTL24, KRTAP27-1, IL6ST-DT, TMEM207, KCNAB1, TRIM26, DSCAM, ISOC2, STYX, TRIM6-TRIM34, ARPC1B, TCEAL6, VMA22, OR8B12, S100A9, ZNF212, GALNT5, VAMP4, AHCYL2, OR51V1, LOC112694756, TRPM8, HJURP, TSHR, NDST4,
IPO7, KLKB1, LIPF, PHYHIPL, TMEM62, OR6X1, FXYD6-FXYD2, XBP1, TRIP13, CERS6, OR4F6, GJA1, SOSTDC1, PTPRQ, CHRM2, WIPF2, CPB1, GPR12, MPG, PHOSPHO2, CFAP210, GABRG1, ZNF217, PCDHA5, BCO2,
SERPINB6, ALAS2, OR52N5, IFT81, METAP1, RCAN2, ARL11, OR9Q2, ZNF462, PCDHGA11, PCDHA9, KRTAP4-12, BCL2A1, CYP4V2, OR4F15, NXT2, ERI2, REXO5, OR5B21, RAD51AP2, NPVF, CABLES1, ZFP57, DCK, DHRS9,
RAD51B, SFTPA2, HMGCLL1, SUCLA2, LPIN2, PMCH, KANK3, SPATS2L, RP1L1, TRAT1, NT5M, OR9A2, TMEM45A, XIRP2, ARL13A, SLC28A2, OR2L13, CYP4F2, SFMBT2, FOXC2, RAD18, PPP1R2B, ALKBH1, USP44, BCL2L15,
RAB18, ADD3, MMRN1, KLHL24, HLA-DOB, SATL1, TMPRSS11F, SPATA9, TNFSF13B, MINDY4B, FLII, OR1J1, TEX47, RADX, SPTSSB, MAGEB16, TES, GRM5, PPT1, SLC30A9, EEF1AKMT1, CUBN, SLC17A3, SPINK14, FAM170A,
COASY, VPREB1, HOXB7, COX7A2L, CERT1, UCMA, DTHD1, MANBAL, RHAG, TMPRSS11A, PLS1, TXNRD3, F13B, ADGRF5, CCN6, UFC1, OR6C2, ITIH2, PNPLA8, IL13RA2, CTSO, TLR6, ARAP1, HAUS1, MAGEC3,
KERA, ATAD2B, CLCN7, OR4A15, NMS, LPAR4, PDLIM3, CLEC12A, SLC22A16, MRPL15, GPR85, BPNT1, BARHL1, CSF3R, RNASET2, KIF14, FILIP1L, OR6C76, RAB39B, BIRC6, RBMX, KCNJ8, SULT1B1, OR51Q1, PMPCB,
DCUN1D1, ENKUR, ATP6V0D2, ENTPD4, OR9G4, PI4K2A, LIG4, ABHD13, CDKN3, ZSCAN12, AADACL4, PROM1, NHLH2, PM20D1, DNTTIP2, GTF2A2, LZTFL1, TMEM81, MYCL, CHRNA5, CCDC89, WDR20, OR52W1, LYG1, PARD3,
TOR1AIP2, RNF212, TTLL1, MPC1, FAM171B, KNSTRN, ASZ1, CEP295, PKD2L2, CABIN1, DAD1, KCNJ13, CERS2, POP5, MLIP, FAIM, PTH2R, CNRIP1, GABRR3, MORC3, PGAP1, KRTAP3-1, PSME4, PCDHGA4, PLPPR2,
MAP7D3, MED12, TNFAIP6, CNBD2, CLEC10A, AGR2, TRAM1L1, PDE4D, TAAR5, ADCK1, S100G, CHD7, DSG4, THAP1, PIK3C2G, SSBP1, IAPP, HIF1AN, TUBGCP5, GLIPR1L1, MAP9, GXYLT1, PRDX5, ATF6B, FAN1,
SLC38A1, FPR2, ARRDC3, SEC23A, COL25A1, TUFM, ZCCHC13, CERKL, NEUROD1, NME7, TAC4, EIF3CL, OR52B4, SDCBP, ACTBL2, OR4K5, LPAR6, GNAT3, EFTUD2, DNAAF19, AADACL2, FAM177A1, OR6C74, CDIN1, MACC1,
OR5K2, NEMP2, GSDMC, BMS1, OPRK1, FAM131A, DCAF8L1, PCDHGA12, PPP1CB, LRCH3, CYP4F12, OR5D16, OR56B1, DBR1, FAM9B, OR51I1, ZNF25, FBXW2, PRTG, HEY1, MAD1L1, NUDT1, ENPP3, TAMM41, LRRC47,
SLC35F6, FEZF2, ZBBX, MRPL40, RNFT2, SPRING1, GMPR2, PACSIN3, PSKH1, OR10K1, SLC17A6, KIDINS220, BHLHE41, ERLEC1, MIOX, FCGRT, KIAA0408, KCNH8, RBBP6, TMEM35B, GPX1, CASP1, HSPA12B, ADAR, DLC1,
FGFR1, ACACA, TADA2A, CENPL, DARS2, SASS6, DDI2, ZNF652, PIGT, CXCL10, ZRANB1, CTXN2, STT3A, TSC1, CLINT1, OR6F1, SCG2, FMR1NB, OR13H1, ERCC2, PIKFYVE, IDH1, CENPW, CUL2, CACNA1D,
COMMD3, THEMIS, OR10G6, EPHX4, ATP6AP2, GNE, ASB4, GNAS, MC2R, ASPN, FETUB, TRIM24, WDR38, TSPAN1, TIMM17A, LRRC3B, HINFP, STK36, RNF25, MTFR2, TECTA, PRPF40B, CLRN1, ANXA3, CHD9,
IL7R, SFT2D1, MYRFL, MEDAG, FRAT1, LRRC39, MRPL35, OR6C75, MRPS24, FABP2, PDSS1, EZR, TAF7, ABCC3, HSD17B4, COX7B2, CLIP4, DSG3, ADAMTS9, TP53RK, DOT1L, HORMAD2, MPHOSPH8, MRPS35, SQLE,
ARID5A, ZNF213, CRISPLD1, ITGA1, KIFC3, LBX1, FER1L5, AQP4, CSRNP3, IDI2, LIN7A, CCNG2, SPDYE21, PPP1R15B, AVPR1A, ITIH1, OR10C1, CRYGC, ZNF426, KRTAP5-11, CCNB1, ACE2, TTPA, BUB3, MMP27,
MPLKIP, ESR1, OR8B8, FRMPD4, PLSCR5, MKNK1, STEAP1B, NWD2, TMX2, MED19, PCDHB12, TLR4, ASH2L, KNL1, CEP70, VXN, COL16A1, BCL11B, ANKS4B, DPY30, ROBO3, SGCG, TTYH2, HMG20A, ADAMTS16,
RASL11A, GAPVD1, DKK4, ACSM2B, S1PR1, ZNF354C, OR2Y1, LYPLA1, OR10Z1, LNX1, ST6GAL2, MTDH, ATP13A4, ST3GAL3, PTP4A1, PSMD11, OR2A14, SECISBP2L, SNX9, GON7, SENP5, ARTN, FBXW10, CBY2, CWF19L2,
OR5B2, M1AP, YEATS2, MS4A5, ARHGAP29, TRIM60, TRIM61, AASDH, FAR2, DRC9, TRIM22, KRT32, CNPY2, RNF113A, PIK3CG, CATSPERH, PCYT1B, PPID, NDUFAF1, CLEC16A, ZC3HC1, DDX59, LYPD3, AKAP17A, UBXN4,
SLC14A2, TIPIN, LRIF1, TLR1, EDNRB, RHBDD2, SPMIP5, APOOL, OR10V1, LYPLAL1, CD40LG, NDNF, ADAM7, RPL28, RNF121, XNDC1N, CCDC125, CLDN10, GP5, IL17F, ABCB1, TMEM232, DESI2, GP2, ENPP5,
ID2, MLKL, LRRIQ1, NRSN1, MSX2, KLHL41, DEFB124, ZBTB25, NDUFA11, CHCHD4, FSTL5, PLSCR4, ADPRHL1, APPL2, NIF3L1, SERPINB2, TSPYL4, SLC1A1, LYG2, LSM14A, GAPDH, EPC2, NDUFB11, RIMKLA, TPBG,
ZFP42, HSBP1L1, ZCWPW2, KIF3C, NAPSA, LENG8, VWA3B, HAUS5, FPR1, LEPROT, OR9G9, SCHIP1, GSE1, MYF5, VEPH1, SUFU, TEX15, ARHGAP36, RFPL4AL1, NFIB, IBSP, CHAF1A, FCER2, VPS41, ELMO2,
UGT1A3, OLAH, TLR3, KLHL8, SCRN1, SPAG6, STX7, ZMPSTE24, SELE, MRPL1, TIMM21, TRIM52, RNF17, CEP57, PNO1, TTC29, ECRG4, TIRAP, SCFD1, SRGAP1, IL18, VAPB, MPO, MYH7B, TMEM182,
ZAR1L, OR4D5, AGMO, SEM1, DSPP, MCTS1, ALDH7A1, SF3B4, N4BP2, RNF150, APBB1IP, IL36R, PCDHAC1, IMP4, ST20-MTHFS, CHCT1, RPAP2, RBM12B, FGF10, CLHC1, ELL2, EPCIP, METTL3, SLC25A46, TMUB2,
EIF3F, L3MBTL1, RB1CC1, SLCO1B1, BORCS8, HMMR, C4BPA, CFAP58, RNF24, IQCB1, TNFSF14, TCHHL1, ZNF180, PSMA8, IFRD1, PRKCQ, IHO1, STRIT1, TNRC6A, RBSN, MRPS21, NCAM1, ICA1L, BRD3, SNW1,
FILIP1, ASB8, ZNF397, TFEB, PHF10, UBL4A, DERL1, FAM228B, RPL22L1, DHX34, KRTAP13-3, SLFN12L, RPP40, KIAA1210, CCR3, SLC67A2, FABP7, CTR9, MRPS31, DCN, RHBDF2, RDM1, AKAP4, ASCL3, PANK3,
DROSHA, ANKHD1, OR2L8, PCDHGB1, BTN3A1, USP2, SNRNP27, OR5AR1, LRGUK, JPT2, PABPC4, HSPA9, PIGK, IFNB1, SKA2, MTARC2, ADAMTS17, FGF5, TINAGL1, HAO1, SSBP3, QRFPR, TRIM43B, GMNC, ANKLE2,
RPAP1, MCM10, NFU1, TRDN, CYCS, OR56B4, SLC6A9, UGT1A6, ODAD2, FRY, EIF3M, PPP1R36, EVI5, GSPT2, OR5M3, SLC25A31, FPGT-TNNI3K, EPS15, FUCA1, ZSCAN25, KANSL1, RORC, GZF1, CD24, ORC5,
OR51A7, CDH12, SPMIP1, PSMD14, PFKM, RAET1E, SELENOP, BMX, DDI1, AOAH, EXOC2, EFEMP2, FBXO43, CDC25C, RBM22, DNAI3, ANKRD44, OLFM3, CYLC2, MAPRE1, KTI12, LYRM2, ARMCX3, TM4SF4, OR2A4,
DPY19L3, XPO6, FABP5, RNF144B, EIF1B, INSIG2, ZKSCAN8, ATXN2, DDX46, BPIFB6, RBBP5, LRRC19, CALHM5, OR8J3, CTLA4, METTL9, FBF1, DNAAF3, NXF1, AADAC, CCND1, ADGB, AURKB, COQ3, CCL23,
OR5J2, SMIM9, ASNS, GPX6, ZFAND6, RNF7, PI15, SEC16B, FLT4, ATP5IF1, TMEM243, GTF3C3, CASP12, TAS2R1, PCLAF, BRD9, LIPT1, CLEC9A, NDUFS7, ERMN, CNGA3, CYSLTR1, NAV2, ACTR8, PLD6,
STX8, DEFB105B, MEF2C, SLC12A6, CDK2AP2, ADARB2, IFT57, GTF3C6, MIPEP, TELO2, TBC1D20, CLDN12, FGB, MAIP1, ANGPTL1, PDHX, QPCT, OR51F2, RHBDD1, CTAGE9, GATAD2B, SNX2, TRNT1, NDN, AWAT2,
PBK, TMEM258, MRPL9, TMTC3, SH3D19, GLIPR1, HCFC1R1, ERMAP, OR1J4, FTSJ1, PCDHB1, MED24, DTD1, TAS2R46, LAP3, AARS1, NR6A1, PELI2, WDR74, MYEF2, PSMB7, RPLP1, CDH10, TSEN15, TCP11X1,
LGR4, MAGEB6, APCS, MED11, SNRPB2, VWF, PLSCR1, PXMP2, RCC1, DYNC2LI1, AGBL3, SMOX, AARS2, MCM3, DIXDC1, OR51B6, NME5, DDX3Y, ZBTB11, SMIM14, UBE2K, EYA1, SAYSD1, PRMT9, PTK6,
NEK3, ATAT1, HPGD, OR13D1, TMPRSS5, TPRG1, LMNB1, MAGEL2, ZCCHC9, DMD, OR3A1, SGK1, KLHL32, LARP1, CPAMD8, USH2A, SEMA3E, ABCC12, PLCXD3, GRID2, OR56B2, GAS7, CR1, PON2, NOBOX,
SLC4A1AP, DNAAF10, KIAA0319, KIAA1614, CCDC73, CCDC59, IL1R1, CHRNG, RPL37, OR4K2, PRPF8, RLN1, XRCC4, TMEM167A, ZFP2, MAPK1IP1L, GFRAL, SCRN2, NRN1, CD28, RXFP1, FAM240B, UBE2E3, PRDM14, GUCY2D,
EPHA3, PSD3, AMIGO1, CCNB3, MYCBP, ITGA10, TAAR2, NLGN1, POU3F4, TAS2R42, ADCY8, ZNF474, CCDC6, GPR87, LYRM7, SLC17A4, STXBP3, ZKSCAN7, VPS45, COG7, CPSF7, KIFAP3, ZNF892, RPL34, PCDHA3,
CDK20, KIF4B, TRIML2, PNMA5, TTC23L, HRNR, NCSTN, MSTN, PDGFRL, DYM, ABHD4, FKBP9, IL1RAP, OR4D2, OR2T8, PTPRR, OR6N2, ADRA2A, ZNF648, TEX28, FBN1, TRAPPC5, ROBO2, ZDHHC18, TK1,
AFMID, AKR1B1, NDST3, MYOG, SARNP, SMIM40, ITCH, CTBS, MUL1, HEXA, GEMIN8, TMPRSS11E, OR52A5, MEST, FAM168B, MUC19, CERS3, PRR11, FBLN7, EVI2A, UXT, PIRT, OR4A47, CCL28, HSPE1,
AFM, HOXB4, SF3B5, WEE2, EIF4A2, MUC15, SLC13A1, S100A3, ARL13B, TRIM7, ADAM28, TMC1, ZC3H6, MAB21L2, IL1RAPL2, CCNH, SNCAIP, UQCRC1, SAP30BP, RECQL5, ANGPTL3, TCERG1, OR13C8, CLEC1A, NAPG,
RPSA, PCDHA11, ECT2L, TRDMT1, CATSPERB, PRR23B, NXT1, AGBL4, SEC14L2, GSR, CAPZA1, PCDHA10, RAG2, MATCAP2, CDC5L, MRPL13, OR2F2, ENDOV, E2F5, SPIRE1, OR8G3, CPXCR1, SLC6A20, DMAC2, KRT39,
OR6K2, HUS1, CXCL6, CYFIP1, PCTP, RPL27, F9, TGM4, ATP11B, CPA2, IMMT, GABRR1, IFI44L, GTPBP10, RBM42, AFF4, FAM124A, TRMT10C, FAABTP, FN3KRP, VMA21, POT1, IRAK1BP1, FCRL1, SCN11A,
PFN4, BRPF3, HAND2, EXT2, DIPK1B, CBR1, MTTP, STIL, PACSIN2, ALG13, PLAU, OR10Q1, VPS33B, TMCC3, CRYBA1, ASB18, GPM6A, ORMDL2, RDH12, NTM, POLD2, TFAP2B, LARP7, WDR44, ITGBL1,
YTHDC1, CST3, TP53BP1, TAL2, ACOT9, ZNF329, COL5A2, PLXDC2, CDH9, CORIN, BMP6, OR6C68, INS, TTC32, SGCZ, BAG4, LSM1, ANKRD40CL, CCNC, CAPZA2, LRRIQ3, FPGT, VEGFD, SCAND3, RMND1,
DCPH1, C8A, LPL, SSR2, PRIM1, OR10A4, NYAP2, HPRT1, CAPSL, FBXO34, LRRFIP2, PPP1R1C, OR8K5, USP25, RMI2, MAT2A, FMC1-LUC7L2, ASXL2, DNPH1, RAVER2, CD163L1, SOCS6, HOOK3, NOTO, ZMAT2,
MARS2, CDCA5, ZFPL1, PUM2, GSC

Link: https://ncbi.nlm.nih.gov/gene/11878
